Organism: Homo sapiens
Source: Enrichr library Elsevier Pathway Collection
Set type: genes taking part in a curated pathway
Resource: http://www.transgene.ru/disease-pathways/

Genes (28):
CBX5, DNMT1, DNMT3A, DNMT3B, EHMT2, GFI1B, HDAC1, HDAC2, KDM1A, KDM2B, KDM3A, KDM4A, KDM5B, KDM6B, MBD1, MECP2, NCOR1, PCNA, RBBP4, RBBP7, SAP18, SAP30, SETDB1, SIN3A, SUV39H1,
UHRF1, ZBTB33, ZHX1

Gene list: Histone Methylation
